Disease: vulvar disease
Species: Danio rerio
Database: Alliance of Genome Resources disease annotations
Description: A female reproductive system disease that is located in the vulva.
Identifier: DOID:2059
Synonyms: vulvar diseases
Parent terms: is a female reproductive system disease
Child terms with annotated genes: vulvitis (10); Vulvar Neoplasms (19)
Evidence codes: IEA electronic annotation

Associated genes (10):
- esr2b (estrogen receptor 2b): marker via orthology, IEA based on ESR2 (Hsa)
- chek2 (checkpoint kinase 2): implicated via orthology, IEA based on CHEK2 (Hsa)
- cdkn2 (cyclin dependent kinase inhibitor 2): marker via orthology, IEA based on CDKN2A (Hsa)
- tp53 (tumor protein p53): marker via orthology, IEA based on TP53 (Hsa), Tp53 (Rno)
- esr1 (estrogen receptor 1): marker via orthology, IEA based on ESR1 (Hsa)
- mlh1 (mutL homolog 1, colon cancer, nonpolyposis type 2 (E. coli)): marker via orthology, IEA based on MLH1 (Hsa)
- esr2a (estrogen receptor 2a): marker via orthology, IEA based on ESR2 (Hsa)
- msh2 (mutS homolog 2 (E. coli)): marker via orthology, IEA based on MSH2 (Hsa)
- tp73 (tumor protein p73): marker via orthology, IEA based on TP73 (Hsa)
- fhit (fragile histidine triad diadenosine triphosphatase): marker via orthology, IEA based on FHIT (Hsa)

Further genes annotated to more specific terms (29):
- akt1 (AKT serine/threonine kinase 1)
- cdc25b (cell division cycle 25B)
- cxcl8a (C-X-C motif chemokine ligand 8a)
- cxcl8b.1 (C-X-C motif chemokine ligand 8b, tandem duplicate 1)
- cxcl8b.3 (C-X-C motif chemokine ligand 8b, tandem duplicate 3)
- hbl1 (hexose-binding lectin 1)
- hbl2 (hexose-binding lectin 2)
- hbl4 (hexose-binding lectin 4)
- il1b (interleukin 1, beta)
- mbl2 (mannose binding lectin 2)
- mhc1uba (major histocompatibility complex class I UBA)
- mhc1uma (major histocompatibility complex class I UMA)
- mhc1zba (major histocompatibility complex class I ZBA)
- mhc1zca (major histocompatibility complex class I ZCA)
- mhc1zda (major histocompatibility complex class I ZDA)
- mhc1zea (major histocompatibility complex class I ZEA)
- mhc1zfa (major histocompatibility complex class I ZFA)
- mhc1zja (major histocompatibility complex class I ZJA)
- mhc2d8.45b1 (major histocompatibility complex class II d8.45b1)
- mhc2dab (major histocompatibility complex class II DAB gene)
- mhc2dbb (major histocompatibility complex class II DBB gene)
- mhc2dcb (major histocompatibility complex class II DCB gene)
- mhc2dgb (major histocompatibility complex class II DGB gene)
- mmp13a.1 (matrix metallopeptidase 13a, tandem duplicate 1)
- mmp13b (matrix metallopeptidase 13b)
- tnfa (tumor necrosis factor a (TNF superfamily, member 2))
- tnfb (tumor necrosis factor b (TNF superfamily, member 2))
- ywhaqa (tyrosine 3-monooxygenase/tryptophan 5-monooxygenase activation protein, theta polypeptide a)
- ywhaqb (tyrosine 3-monooxygenase/tryptophan 5-monooxygenase activation protein, theta polypeptide b)
